# DBX1 (developing brain homeobox 1)

Organism: Homo sapiens
Source: ChEA3 tissue library, ovary
Content: genes co-expressed with the factor in samples of this tissue

Co-expressed genes (300):
KRTAP13-4, OR4A8, OR5D3, RP11-101E19.7, RP11-583F24.7, GHRH, NUP210P1, OR2B3, CETN1, KRTAP13-3, LCE2B, OTX2, OR10AG1, LINC02914, KRTAP17-1, COL11A2P1, CYP2G2P, OR4A9P, MAS1LP2, NPS, OR8I1P, OOSP2, OR13C8, CST13P, OR5M10,
DNM1P31, OR8J3, RP11-640N20.9, LCE1A, RP11-88H1.1, RP1-37N7.6, LCE4A, BSX, FRG2IP, OR4C48P, MTCYBP20, TAC3, RP11-810H18.1, RP11-432M8.16, OR12D3, FUNDC2P3, FXYD6P3, IGKV2OR2-1, RPL5P21, OR2J4P, KRTAP3-4P, KRTAP9-7, CTB-60E11.12, EDNRB, VN1R6P,
OR6Q1, CYCSP22, REG1CP, ROBO2P1, OR5D15P, PLA2G2E, IFNA17, OR4C45, ANKS1B, SIGLEC29P, RP11-33E15.1, MTND2P15, OR2Y1, RP11-164N20.2, KRTAP19-3, OR4C49P, LGALS13, TBXT, XXYAC-YM21GA2.1, RP11-536C10.13, RP11-932O9.3, RP11-277E18.2, RP11-702C7.2, OR4D7P, TRAV9-1,
SERF1AP1, VAT1L, RP11-432M8.5, CDX4, RP1-43O17.1, PYHIN5P, RP11-13L2.1, RP1-57E3.1, RP11-529P9.1, OR5M2P, DPPA2P2, PAX3, KRTAP9-8, RP5-1068H6.1, DEFB117, AC097499.2, OR4A44P, OR10G9, AC068042.1, OR2U1P, DEFB112, KRTAP19-7, KRTAP24-1, CST2P1, RP11-149P14.1,
OR13C7, RP11-173M1.3, OR4K14, IGKV2D-36, IFNA16, OR52J2P, OR4C12, OR7E106P, RP11-185O21.1, AC010967.1, HES3, RAET1M, TUBBP11, AC104306.4, SGO1P2, KRTAP19-6, LCN1P2, MTCO3P38, RP11-600G3.1, CSN1S2AP, MTCO3P7, WNT8A, OR6C72P, MTND6P17, OR51P1P,
GAP43, RP3-522P13.2, RP11-12P19.2, NOTCH2P1, XXBAC-BPG13B8.11, KRTAP27-1, RP11-485B17.3, MTND6P20, MARK2P10, PHB1P17, MTND1P7, CHEK2P4, SIGLEC28P, AC003958.6, RAB28P4, MAS1LP1, OR6C73P, AC105443.2, OR8L1P, DEFB114, AC073464.6, KRTAP9-1, AC009784.4, LYZL6, GU182338.2,
DEFB113, PPIAL4G, CTB-186H2.2, RP11-747I9.1, RP11-738O11.12, OR8U8, MTCYBP27, TRGJP, RPS26P30, RP11-432M8.7, CTC-312O10.2, MAGEB5, NEUROG1, SNRPGP11, OR5W1P, RP3-492P14.2, RP1-229K20.9, OR7C2, BPIFB5P, SSX19P, RP11-192I24.1, RP11-468N14.4, IGHVIII-44, IGKV2D-14, TRAJ37,
MTND5P3, RP11-397D21.1, AC090955.5, MTND3P8, RP11-485B17.5, RP11-744H18.1, XXBAC-BPG299F13.16, SAGE4P, RP11-59E19.3, KRT35, GPR119, MEP1AP4, GPR6, AMELY, CTD-2132H18.3, RP11-165D20.1, OPTC, OR5BN1P, CFTRP1, KRTAP6-2, KRTAP12-3, SLC35F1, RP11-40H19.1, IL9RP2, CHRNB3,
MTND6P16, RP11-313I2.7, AC079809.2, SLC20A1P1, KRTAP19-4, VN1R10P, RP11-726G1.1, OR5D2P, KRTAP19-2, RP13-238N7.2, RP11-528M18.3, RP5-831C21.1, AC008746.9, ERVW-1, OR5AM1P, TRBV24OR9-2, RP11-432M8.15, RP11-1E11.2, RP11-107C16.2, AC009237.13, RHO, AC007326.1, RP11-432M8.13, RP11-572P18.2, IGKV2-14,
FMO11P, BTF3L4P4, RP11-182E14.1, SAGE2P, KRTAP8-1, SERPINA13P, CAPN11, NF1P3, OR5M12P, BMS1P7, OR10G5P, DRAXIN, CYP2AC1P, CTB-60E11.11, GAD2, CTB-56J15.1, RP11-344N17.15, AC171558.2, OR8V1P, RP1-81D8.6, OR7E66P, DEFB127, TMEM202, IGHVII-22-1, NXF4,
CTD-2272G21.1, MTATP6P18, MTND6P14, GSX1, AE000660.21, RP11-548K12.11, RPF2P2, IFNA21, RESP18, URAD, LIN28A, TRAJ54, RP11-536C10.2, SPPL2C, RP11-440D17.1, TAS1R2, KB-1125A3.14, UGT2B29P, RP11-340I6.4, CTC-360J11.5, RP11-318G8.1, OR1G1, C8orf34, ERICH3, KRTAP22-1,
MTATP6P23, RP11-111G20.3, GRXCR2, AC092601.1, MTCO1P52, HNF4GP1, BIRC8, DRD3, SMCP, KRTAP13-5P, CER1, TRAJ35, RP11-296L22.7, OR10J7P, MTND6P9, FGF7P2, RP11-483E23.9, SIGLEC21P, POU5F1, AC007881.4, RP11-417P24.1, FBP2P1, RP11-1277H1.3, MS4A13, AC008132.14
